GO Cellular Component Annotations 2025
Organism: Homo sapiens
Source: Harmonizome
curated annotations of genes with cellular components

ASPH, CASQ1, CASQ2, HRC, TRDN (sarcoplasmic reticulum lumen; The volume enclosed by the membranes of the sarcoplasmic reticulum. (Gene Ontology, GO_0033018))
GON7, LAGE3, OSGEP, TP53RK (EKC/KEOPS complex; A protein complex proposed to be involved in transcription as well as promoting telomere uncapping and telomere elongation. For example, in Saccharomyces cerevisiae the complex contains Bud32p, Kae1p, Gon7p, Cgi121p, and Pcc1p. (Gene Ontology, GO_0000408))
LRPAP1 (rough endoplasmic reticulum lumen; The volume enclosed by the membranes of the rough endoplasmic reticulum. (Gene Ontology, GO_0048237))
CCND1, CDK4 (cyclin D1-CDK4 complex; A protein complex consisting of cyclin D1 and cyclin-dependent kinase 4 (CDK4). Cyclins are characterized by periodicity in protein abundance throughout the cell cycle. Cyclin-dependent kinases represent a family of serine/threonine protein kinases that become active upon binding to a cyclin regulatory partner. (Gene Ontology, GO_0097128))
DNM1L, PRKN, VPS35 (mitochondrion-derived vesicle)
ABCC8, ABCC9, KCNJ8 (potassium ion-transporting ATPase complex; Protein complex that carries out the reaction: ATP + H2O + K+(out) = ADP + phosphate + K+(in). It is a high affinity potassium uptake system. The E. coli complex consists of 4 proteins: KdpA is the potassium ion translocase, KdpB is the ATPase, and KdpC and KdpF seem to be involved in assembly and stabilization of the complex. (Gene Ontology, GO_0031004))
FTCD, HSD3B1, HSD3B2, STX17, TTYH1 (smooth endoplasmic reticulum membrane; The lipid bilayer surrounding the smooth endoplasmic reticulum. (Gene Ontology, GO_0030868))
SERPINA5 (protein C inhibitor-PLAT complex; A heterodimeric protein complex that contains protein C inhibitor (SERPINA5) and tissue-type plasminogen activator (PLAT); formation of the complex inhibits the serine protease activity of tissue-type plasminogen activator. (Gene Ontology, GO_0036026))
CCNA1, CCNA2, CDK2 (cyclin A2-CDK2 complex; A protein complex consisting of cyclin A2 and cyclin-dependent kinase 2 (CDK2). Cyclins are characterized by periodicity in protein abundance throughout the cell cycle. Cyclin-dependent kinases represent a family of serine/threonine protein kinases that become active upon binding to a cyclin regulatory partner. (Gene Ontology, GO_0097124))
PKLR (pyruvate kinase complex)
AZIN2 (granular vesicle; A cytoplasmic membrane-bounded vesicle of varying size, but usually larger than 45 nm, with an electron dense granular core, found in noradrenergic and peptidergic cells. (Gene Ontology, GO_1990005))
CBX3, L3MBTL1, RB1 (chromatin lock complex)
ZFP64, ZNF70 (megasporocyte nucleus; The nucleus of a megasporocyte, a diploid cell that undergoes meiosis to produce four megaspores, and its descendents. (Gene Ontology, GO_0043076))
IGF1R, INSR, INSRR, IRS1 (insulin receptor complex; A disulfide-bonded, heterotetrameric receptor complex. The alpha chains are entirely extracellular, while each beta chain has one transmembrane domain. The ligand binds to the alpha subunit extracellular domain and the kinase is associated with the beta subunit intracellular domain. (Gene Ontology, GO_0005899))
CCND3, CDK4 (cyclin D3-CDK4 complex; A protein complex consisting of cyclin D3 and cyclin-dependent kinase 4 (CDK4). Cyclins are characterized by periodicity in protein abundance throughout the cell cycle. Cyclin-dependent kinases represent a family of serine/threonine protein kinases that become active upon binding to a cyclin regulatory partner. (Gene Ontology, GO_0097130))
BMAL1, BMAL2, CLOCK, NPAS2, PASD1 (CLOCK-BMAL transcription complex)
ADGRG1 (glial limiting end-foot; Terminal process of astrocyte that extends to the surface of the central nervous system. Together, glial limiting end-feet form the glial limiting membrane or glia limitans. (Gene Ontology, GO_0097451))
SIRT7 (nucleolus organizer region; A region of a chromosome where nucleoli form during interphase, and where genes encoding the largest rRNA precursor transcript are tandemly arrayed. (Gene Ontology, GO_0005731))
DYNC2I2 (ciliary plasm)
VPS39, VPS41 (lysosomal HOPS complex)
VCAM1 (alpha9-beta1 integrin-vascular cell adhesion molecule-1 complex; A protein complex that consists of an alpha9-beta1 integrin complex bound to vascular cell adhesion molecule-1. (Gene Ontology, GO_0071065))
SERPINA5 (protein C inhibitor-PLAU complex; A heterodimeric protein complex that contains protein C inhibitor (SERPINA5) and urokinase-type plasminogen activator (PLAU); formation of the complex inhibits the serine protease activity of urokinase-type plasminogen activator. (Gene Ontology, GO_0036027))
RAD51 (presynaptic intermediate filament cytoskeleton)
IMMP1L, IMMP2L (mitochondrial inner membrane peptidase complex; Protease complex of the mitochondrial inner membrane, consisting of at least two subunits, involved in processing of both nuclear- and mitochondrially-encoded proteins targeted to the intermembrane space. (Gene Ontology, GO_0042720))
SERPINA5 (protein C inhibitor-TMPRSS11E complex; A heterodimeric protein complex that contains protein C inhibitor (SERPINA5) and transmembrane protease serine 11E (TMPRSS11E); formation of the complex inhibits the serine protease activity of transmembrane protease serine 11E. (Gene Ontology, GO_0036025))
ABCC8, ABCC9, KCNJ11 (inward rectifying potassium channel)
LRIF1 (chromosome, telomeric repeat region)
SYNM (neurofilament cytoskeleton; Intermediate filament cytoskeletal structure that is made up of neurofilaments. Neurofilaments are specialized intermediate filaments found in neurons. (Gene Ontology, GO_0060053))
CCND2, CDK4 (cyclin D2-CDK4 complex; A protein complex consisting of cyclin D2 and cyclin-dependent kinase 4 (CDK4). Cyclins are characterized by periodicity in protein abundance throughout the cell cycle. Cyclin-dependent kinases represent a family of serine/threonine protein kinases that become active upon binding to a cyclin regulatory partner. (Gene Ontology, GO_0097129))
CLASP2, PDE4DIP (cytoplasmic microtubule plus-end)
